# GOBP_PURINE_DEOXYRIBONUCLEOSIDE_MONOPHOSPHATE_METABOLIC_PROCESS

Organism: Mus musculus
Source: MSigDB 2026.2.Mm, GO biological process

purine deoxyribonucleoside monophosphate metabolic process

Members (17):
- Dck (deoxycytidine kinase)
- Urad (ureidoimidazoline (2-oxo-4-hydroxy-4-carboxy-5) decarboxylase)
- Urah (urate (5-hydroxyiso-) hydrolase)
- Adk (adenosine kinase)
- Nt5m (5',3'-nucleotidase, mitochondrial)
- Nt5c (5',3'-nucleotidase, cytosolic)
- Tk2 (thymidine kinase 2, mitochondrial)
- Ada (adenosine deaminase)
- Pnp (purine-nucleoside phosphorylase)
- Gda (guanine deaminase)
- Nt5c1a (5'-nucleotidase, cytosolic IA)
- Uox (urate oxidase)
- Dguok (deoxyguanosine kinase)
- Nt5c2 (5'-nucleotidase, cytosolic II)
- Dnph1 (2'-deoxynucleoside 5'-phosphate N-hydrolase 1)
- Guk1 (guanylate kinase 1)
- Xdh (xanthine dehydrogenase)

Exact source: GO:0009170
